# MP:0008280 abnormal male germ cell apoptosis

Organism: Mus musculus
Source: Enrichr library MGI Mammalian Phenotype 2017
Set type: genes associated with a phenotype

Genes (107):
- Adra1b (adrenergic receptor, alpha 1b)
- Adrm1 (adhesion regulating molecule 1 26S proteasome ubiquitin receptor)
- Ago4 (argonaute RISC catalytic subunit 4)
- Ahr (aryl-hydrocarbon receptor)
- Ar (androgen receptor)
- Atat1 (alpha tubulin acetyltransferase 1)
- Bax (BCL2-associated X protein)
- Bcl2l2 (BCL2-like 2)
- Bcl6 (B cell leukemia/lymphoma 6)
- Bmp8a (bone morphogenetic protein 8a)
- Bmp8b (bone morphogenetic protein 8b)
- Bmyc (brain expressed myelocytomatosis oncogene)
- Boll (boule homolog, RNA binding protein)
- Ccna1 (cyclin A1)
- Cd59a (CD59a antigen)
- Cdkn2d (cyclin dependent kinase inhibitor 2D)
- Chtf18 (CTF18, chromosome transmission fidelity factor 18)
- Cnot7 (CCR4-NOT transcription complex, subunit 7)
- Cpeb1 (cytoplasmic polyadenylation element binding protein 1)
- Csnk2a2 (casein kinase 2, alpha prime polypeptide)
- Ctcfl (CCCTC-binding factor like)
- Cyp19a1 (cytochrome P450, family 19, subfamily a, polypeptide 1)
- Cyp26b1 (cytochrome P450, family 26, subfamily b, polypeptide 1)
- Ddr2 (discoidin domain receptor family, member 2)
- Ddx4 (DEAD box helicase 4)
- Cit (citron)
- Dmrtb1 (DMRT-like family B with proline-rich C-terminal, 1)
- Dmrtc2 (doublesex and mab-3 related transcription factor like family C2)
- Egr4 (early growth response 4)
- Ehd1 (EH-domain containing 1)
- Ehd4 (EH-domain containing 4)
- Eif4g3 (eukaryotic translation initiation factor 4 gamma, 3)
- Elmo1 (engulfment and cell motility 1)
- Endog (endonuclease G)
- Etv5 (ets variant 5)
- Exo1 (exonuclease 1)
- Fanca (Fanconi anemia, complementation group A)
- Gtf2a1 (general transcription factor II A, 1)
- Gtsf1 (gametocyte specific factor 1)
- Hip1 (huntingtin interacting protein 1)
- Hormad1 (HORMA domain containing 1)
- Hormad2 (HORMA domain containing 2)
- Hoxa11 (homeobox A11)
- Hsf2 (heat shock factor 2)
- Hsp90aa1 (heat shock protein 90, alpha (cytosolic), class A member 1)
- Hspa4 (heat shock protein family A (Hsp70) member 4)
- Insl6 (insulin-like 6)
- Kdm3a (lysine (K)-specific demethylase 3A)
- Kdm4d (lysine (K)-specific demethylase 4D)
- Kif18a (kinesin family member 18A)
- Lhb (luteinizing hormone beta)
- Lhcgr (luteinizing hormone/choriogonadotropin receptor)
- Limk2 (LIM domain kinase 2)
- M1ap (meiosis 1 associated protein)
- Mael (maelstrom spermatogenic transposon silencer)
- Mcm8 (minichromosome maintenance 8 homologous recombination repair factor)
- Mcm9 (minichromosome maintenance 9 homologous recombination repair factor)
- Mcph1 (microcephaly, primary autosomal recessive 1)
- Meig1 (meiosis expressed gene 1)
- Meiob (meiosis specific with OB domains)
- Mov10l1 (Mov10 like RISC complex RNA helicase 1)
- Msh5 (mutS homolog 5)
- Mybl1 (Myb proto-oncogene like 1)
- Nr1h3 (nuclear receptor subfamily 1, group H, member 3)
- Nxf2 (nuclear RNA export factor 2)
- Osbp2 (oxysterol binding protein 2)
- Papolb (poly (A) polymerase beta (testis specific))
- Pea15a (proliferation and apoptosis adaptor protein 15A)
- Phf13 (PHD finger protein 13)
- Pick1 (protein interacting with C kinase 1)
- Piwil2 (piwi-like RNA-mediated gene silencing 2)
- Plekha5 (pleckstrin homology domain containing A5)
- Pot1b (protection of telomeres 1B)
- Prdx4 (peroxiredoxin 4)
- Psme4 (proteasome (prosome, macropain) activator subunit 4)
- PTPRVP
- Pum1 (pumilio RNA-binding family member 1)
- Rad21l (RAD21-like (S. pombe))
- Ranbp1 (RAN binding protein 1)
- Ranbp9 (RAN binding protein 9)
- Rara (retinoic acid receptor, alpha)
- Rbm5 (RNA binding motif protein 5)
- Safb (scaffold attachment factor B)
- Scml2 (Scm polycomb group protein like 2)
- Sirt1 (sirtuin 1)
- Slc25a31 (solute carrier family 25 (mitochondrial carrier; adenine nucleotide translocator), member 31)
- Spout1 (SPOUT domain containing methyltransferase 1)
- Syce1 (synaptonemal complex central element protein 1)
- Sycp2 (synaptonemal complex protein 2)
- Tbpl1 (TATA box binding protein-like 1)
- TCTE3
- Tdrd1 (tudor domain containing 1)
- Tdrd5 (tudor domain containing 5)
- Tdrd6 (tudor domain containing 6)
- Tdrd7 (tudor domain containing 7)
- Tdrd9 (tudor domain containing 9)
- Terb1 (telomere repeat binding bouquet formation protein 1)
- Tert (telomerase reverse transcriptase)
- Tex19.1 (testis expressed gene 19.1)
- Topaz1 (testis and ovary specific PAZ domain containing 1)
- Trp53 (transformation related protein 53)
- Tsc22d3 (TSC22 domain family, member 3)
- Ube2b (ubiquitin-conjugating enzyme E2B)
- Vasn (vasorin)
- Ybx2 (Y box protein 2)
- Zbtb16 (zinc finger and BTB domain containing 16)
- Zfp148 (zinc finger protein 148)
